# ZSCAN1 (zinc finger and SCAN domain containing 1)

Organism: Homo sapiens
Source: ChEA3 tissue library, endocrine glands
Content: genes co-expressed with the factor in samples of this tissue

Co-expressed genes (300):
ITM2B, NME5, REEP5, MMP15, TPMT, C16orf89, GOLGA8J, HHEX, ANXA9, EPB41L4B, LRRC75B, SLC35B3, NUDT16L2P, ZSCAN18, TMEM37, CNDP2, C1orf210, RIPK3, ANO7L1, TEKT2, KRT18P13, CCDC87, RAB1A, PRSS16, CAPSL,
KRCC1, HIRA, RCBTB2, USP20, SLC25A42, COL23A1, BMP7, WDR6, RPL39P40, RP4-669P10.19, LLNLF-173C4.2, ZNF182, ZMAT1, FSCN2, GALNT18, SPINT2, AKT2, VMA22, MBD6, ID4, SHMT1, SLC25A29, TMEM125, RAB11B, ESAM,
MPPE1, GLT8D1, BEX5, NALF2, TDRP, SLC38A10, BDH2, FOLH1B, TMEM198B, LLNLR-276E7.1, RECQL5, CNKSR1, PATZ1, CIMAP3, SAT1, HACL1, EPCAM, FAAH, ECSCR, INPP5J, OR6R1P, RORC, TOM1L2, CAMSAP3, ERCC5,
CPE, RUSF1, APMAP, RP11-281O15.7, PBXIP1, ZBTB4, KCTD10, CLIC3, MINDY1, DDX5, LMBRD1, CSGALNACT1, MCRS1, DSTN, GOLGA8N, RP11-1348G14.6, PEF1, PKMP3, HSD17B3, LUC7L2, PPARD, ZNF204P, CDK5RAP3, ALDH9A1, CLCNKB,
SNHG28, TMEM80, OR6C72P, PLVAP, ARVCF, FZD9, CRELD1, RING1, RP11-144O23.22, PRSS46P, PGF, ANKRD53, RHPN1, RP13-104F24.3, RAB25, ST6GALNAC2, ORMDL3, RXRB, TCEAL2, CCNI, FCGR3B, DIO1, CLDN3, PRR23B, DYNC2I2,
MED29, DYNLRB2, SLCO2A1, EPM2AIP1, PRSS8, TAPBPL, RP11-4K3__A.3, LGI3, UPF3A, MVB12B, PTPRN2, GNAS, NKX2-1, GMPR2, RIOX2, TG, CROT, NDFIP1, PRR15L, IFT140, CDC50B, HTR1E, KIT, HSP90B1, EPHB6,
SLC2A10, CACNA1I, CTBP2, PBX2, CA4, CIRBP, NUDT12, GNA14, ID1, CRABP1, CD24, AC026150.6, UNK, SARAF, WFIKKN1, GORASP1, RBBP8NL, MTCH1, TMEM141, ARHGEF16, CTD-3116E22.6, PAN2, ADGRG1, HSD17B4, NEK11,
SLC48A1, IQCK, ODAD4, ACOX2, DLG3, KISS1R, EEF1DP4, PSME3IP1, IGIP, PAX8, ARHGEF19, GPX3, ABHD12, ZMYND11, VSIG2, TSHR, RRBP1, AP1M2, KCTD2, ZNF512B, KANSL3, KRTDAP, RP11-643G16.3, XXCOS-LUCA11.5, BNIP3P18,
ERBB2, TMEM254, PRDX1, RP3-395C13.1, ZDHHC11B, ASAH1, IER2, OR7E102P, TLE2, BEX4, KCNK13, LINGO4, PYGO2, ZMIZ2, TEX261, AIF1L, SMARCA1, ARMCX2, SEC63, EPS8L1, SLC26A4, CERS4, MESP1, RIBC2, RNASET2,
DNAL4, NAP1L2, GGT7, PTPN21, F11R, ABCA4, KCNC3, FOXE1, MTARC2, CLDN7, MEPCE, SLC16A5, KSR1, FMOD, DUOXA1, DOC2GP, UBL3, RSAD1, FOLR1, IKBKE, RGL3, SMOC2, FBF1, ESPNP, MARCKSL1,
SPATA20, INHBC, ZNF76, RTN3, ZNF580, SRSF9, PPP1R14C, RP11-632K20.6, PDIA3, TBCD, SOD3, GSTT1, EDN3, RP4-816N1.8, SDC2, SSX2B, SEPHS1, VEGFA, TPD52, ECHDC2, OSBPL7, CRELD2, PDE8B, TMEM50B, MYH14,
DNAJB2, FAHD2A, C16orf96, DCST2, TM9SF2, IFTAP, OR7E154P, PROX2, ABCA2, EMC10, CDH16, SCRN2, BBS4, RGS14, HSD17B6, RP11-347C12.12, DCAF8, RP4-798A17.5, SCN4B, FAM181A, CORO6, CFAP36, PGAP3, KIF12, GLUL
